Organism: Homo sapiens
Source: miEAA, GO Annotations indirect mature

microRNAs (11):
- hsa-miR-146a-5p
- hsa-miR-15a-5p
- hsa-miR-16-5p
- hsa-miR-223-5p
- hsa-miR-335-5p
- hsa-miR-34a-5p
- hsa-miR-4424
- hsa-miR-4682
- hsa-miR-496
- hsa-miR-595
- hsa-miR-6735-3p

microRNA set: positive regulation of endoribonuclease activity (GO:1902380)
